GO term: negative regulation of triglyceride catabolic process
Species: Mus musculus
Database: Gene Ontology annotations
Description: Any process that decreases the frequency, rate, or extent of the chemical reactions and pathways resulting in the breakdown of triglyceride.
Identifier: GO:0010897
Synonyms: negative regulation of triacylglycerol catabolic process
Parent terms: is a regulation of triglyceride catabolic process; is a negative regulation of lipid catabolic process; is a negative regulation of triglyceride metabolic process
Regulates: negatively regulates triglyceride catabolic process
Aspect: biological process
Evidence codes: IBA biological aspect of ancestor; IDA direct assay; IEA electronic annotation; IMP mutant phenotype; ISO sequence orthology

Genes annotated directly (9):
- Pak4 (p21 (RAC1) activated kinase 4): involved in, IDA PMID:38216738
- Plin5 (perilipin 5): involved in, IDA PMID:22675471; IDA PMID:23345411
- Apoc3 (apolipoprotein C-III): involved in, IBA; ISO
- Ppp1ca (protein phosphatase 1 catalytic subunit alpha): involved in, ISO PMID:9755872
- Gpld1 (glycosylphosphatidylinositol specific phospholipase D1): involved in, IDA PMID:16219662
- Pik3cg (phosphatidylinositol-4,5-bisphosphate 3-kinase catalytic subunit gamma): involved in, ISO
- Plin1 (perilipin 1): involved in, IDA PMID:15136565
- Apoc1 (apolipoprotein C-I): involved in, IEA; ISO
- Sorl1 (sortilin-related receptor, LDLR class A repeats-containing): involved in, IMP PMID:27322061
